Phenotype: Increased circulating androstenedione concentration
Species: Homo sapiens
Database: Human Phenotype Ontology gene annotations
Description: Increased concentration of androstenedione in the blood circulation.
Identifier: HP:0025380
Synonyms: Increased serum androstenedione
Parent terms: is a Increased circulating androgen concentration; is a Abnormal circulating androstenedione concentration

Genes with this phenotype in their diseases (11):
- CYP11B1 (cytochrome P450 family 11 subfamily B member 1): congenital adrenal hyperplasia due to 11-beta-hydroxylase deficiency (OMIM:202010, 7/7); Congenital adrenal hyperplasia due to 11-beta-hydroxylase deficiency (ORPHA:90795, very frequent)
- WNT4 (Wnt family member 4): mullerian aplasia and hyperandrogenism (OMIM:158330, 1/1)
- TP53 (tumor protein p53): Adrenocortical carcinoma (ORPHA:1501, frequent)
- HSD17B3 (hydroxysteroid 17-beta dehydrogenase 3): 46,XY difference of sex development due to 17-beta-hydroxysteroid dehydrogenase 3 deficiency (ORPHA:752, frequent)
- PRKAR1A (protein kinase cAMP-dependent type I regulatory subunit alpha): Adrenocortical carcinoma (ORPHA:1501, frequent)
- NR3C1 (nuclear receptor subfamily 3 group C member 1): glucocorticoid resistance (OMIM:615962, 1/1)
- TERT (telomerase reverse transcriptase): Adrenocortical carcinoma (ORPHA:1501, frequent)
- CDKN2A (cyclin dependent kinase inhibitor 2A): Adrenocortical carcinoma (ORPHA:1501, frequent)
- ZNRF3 (zinc and ring finger 3): Adrenocortical carcinoma (ORPHA:1501, frequent)
- CTNNB1 (catenin beta 1): Adrenocortical carcinoma (ORPHA:1501, frequent)
- HSD3B2 (hydroxy-delta-5-steroid dehydrogenase, 3 beta- and steroid delta-isomerase 2): Congenital adrenal hyperplasia due to 3-beta-hydroxysteroid dehydrogenase deficiency (ORPHA:90791, frequent)
